# cytoskeleton

Organism: Candida albicans SC5314
Source: Gene Ontology annotations
Aspect: cellular component
Evidence codes: IBA biological aspect of ancestor

A cellular structure that forms the internal framework of eukaryotic and prokaryotic cells. The cytoskeleton includes intermediate filaments, microfilaments, microtubules, the microtrabecular lattice, and other structures characterized by a polymeric filamentous nature and long-range order within the cell. The various elements of the cytoskeleton not only serve in the maintenance of cellular shape but also have roles in other cellular functions, including cellular movement, cell division, endocytosis, and movement of organelles.

Genes annotated directly: is active in, IBA (5):
CAALFM_C109300CA, CAALFM_C503670CA, CAALFM_C700830CA, POM1, RAC1

Further genes annotated to more specific terms (164):
ABP1, ABP2, ACF2, ACT1, ARC15, ARC18, ARC19, ARC35, ARC40, ARP1, ARP2, ARP3, ARP7, ASE1, ASK1, BFA1, BMH1, BNI1, BNR1, BUB1, BUB2, BUD14, CAALFM_C102100WA, CAALFM_C102240WA, CAALFM_C102380CA,
CAALFM_C106700WA, CAALFM_C107360WA, CAALFM_C108840WA, CAALFM_C111250WA, CAALFM_C112660WA, CAALFM_C113690CA, CAALFM_C114060WA, CAALFM_C201440CA, CAALFM_C204740CA, CAALFM_C204850CA, CAALFM_C205270WA, CAALFM_C206770WA, CAALFM_C207640WA, CAALFM_C209630CA, CAALFM_C209710CA, CAALFM_C300530CA, CAALFM_C301510WA, CAALFM_C307110WA, CAALFM_C307770CA, CAALFM_C401950WA, CAALFM_C407080CA, CAALFM_C503370CA, CAALFM_C504890CA, CAALFM_C600260WA, CAALFM_C600560WA,
CAALFM_C600660CA, CAALFM_C702780WA, CAALFM_CR00600CA, CAALFM_CR01070WA, CAALFM_CR01180WA, CAALFM_CR03520CA, CAALFM_CR04020CA, CAALFM_CR04650WA, CAALFM_CR07220CA, CAALFM_CR10190CA, CAALFM_CR10530WA, CDC10, CDC11, CDC12, CDC14, CDC15, CDC24, CDC28, CDC3, CDC4, CDC42, CDC48, CDC5, CDC55, CHC1,
CKA1, CLB2, CLB4, CLC1, CMD1, CMP1, COF1, CRN1, CSC25, CSM1, CST20, DAD1, DAD2, DAD3, DAD4, DAM1, DBF2, DNM1, DUO1, DYN1, ENG1, ENT2, ESP1, GIN4, GSC1,
HOF1, HRR25, HSL1, INT1, IPL1, IQG1, KAR3, KAR9, KIN3, KIP1, KIP2, KIP3, KIP4, LSP1, MAD2, MGM1, MLC1, MOB1, MYO1, MYO2, MYO5, MZT1, NAP1, NIP100, NUF2,
PGA63, PIL1, RAS1, RGA2, RGD1, RPN8, RVS161, RVS162, RVS167, SAC6, SEC2, SEC4, SEC8, SEP7, SLA2, SMT3, SOG2, SPA2, SPC19, SPC34, SPC72, SPC97, SPC98, SPR28, SPR3,
SSU81, STU2, TEM1, TPD3, TPM2, TUB1, TUB2, TUB4, USO5, VPS1, VPS22, WAL1, XOG1, YPT31

Identifier: GO:0005856
Parent terms: is a intracellular membraneless organelle
Child terms with annotated genes: septin ring (12); actin cytoskeleton (74); microtubule cytoskeleton (101); cortical cytoskeleton (59); septin cytoskeleton (13); split septin rings (2); tubulin complex (2); microtubule bundle (1); polymeric cytoskeletal fiber (31)
